# Leukemia, Lymphoid

Organism: Homo sapiens
Source: Harmonizome dataset dbGAP Gene-Trait Associations
Set type: trait
Association: gene-trait associations curated from genetic association studies
Measurement: genetic association by data aggregation from genome-wide association and other genetic association studies

Genes (12):
IKZF1, ARID5B, IRF8, MAP1LC3B2, HLA-DQA1, CEBPE, ZNF230, RYR2, KCNE4, ST6GALNAC3, KCNMB2, PARD3
